Organism: Homo sapiens
Source: Enrichr library BioPlex 2017
Set type: proteins that physically interact with the named protein or belong to its complex
Resource: http://bioplex.hms.harvard.edu/

Genes (69):
ACTL6A, ACTL6B, ACTR6, ANP32E, APLF, ARID5B, BAHD1, BRD8, CDYL, CETN2, CFDP1, CRAMP1, DMAP1, EHMT2, EP400, EPC1, EPC2, GINS3, GON4L, H1-6, H2AC11, H2AC21, H2AZ1, H2BC13, HDAC1,
HDAC2, HDIP1, HLTF, HMG20A, ING3, IPO9, JAZF1, KAT5, LIG3, MACROH2A1, MACROH2A2, MBTD1, MCM2, MCM4, MCM6, MCM7, MEAF6, MIER1, MIER3, MMS22L, MORF4L1, MRGBP, NAP1L1, NAP1L4, PARP1,
PARP2, PHF14, PPM1G, RUVBL1, RUVBL2, SRCAP, SSRP1, SUPT16H, TCF20, TEX10, TONSL, TRIM41, TRRAP, UBE2O, VPS72, XPC, XRCC1, YEATS4, ZNHIT1

Set: HIST1H2BA
